# ATP:ADP adenylyltransferase activity

Organism: Candida tropicalis MYA-3404
Source: Gene Ontology annotations
Aspect: molecular function
Evidence codes: IEA electronic annotation

Catalysis of the reaction: ADP + ATP = phosphate + P(1),P(4)-bis(5'-adenosyl)tetraphosphate.

Genes annotated directly (1):
- APA2 (bifunctional AP-4-A phosphorylase/ADP sulfurylase): enables, IEA

Identifier: GO:0003877
Parent terms: is a adenylyltransferase activity
